# Cervical spine instability

Organism: Homo sapiens
Source: Human Phenotype Ontology gene annotations

An abnormal lack of stability of the cervical spine.

Genes with this phenotype in their diseases (10):
- B3GALT6 (beta-1,3-galactosyltransferase 6): B3GALT6-related spondylodysplastic Ehlers-Danlos syndrome (ORPHA:536467, frequent); Ehlers-Danlos syndrome, spondylodysplastic type, 2 (OMIM:615349, 3/10)
- SMAD3 (SMAD family member 3): aneurysm-osteoarthritis syndrome (OMIM:613795, 1/22)
- POP1 (POP1 ribonuclease P/MRP subunit): anauxetic dysplasia 2 (OMIM:617396, 2/2)
- BGN (biglycan): Meester-Loeys syndrome (OMIM:300989)
- COL2A1 (collagen type II alpha 1 chain): Kniest dysplasia (ORPHA:485, frequent)
- SOX9 (SRY-box transcription factor 9): campomelic dysplasia (OMIM:114290, 1/1)
- ARSL (arylsulfatase L): Brachytelephalangic chondrodysplasia punctata (ORPHA:79345, occasional)
- TGFBR1 (transforming growth factor beta receptor 1): Loeys-Dietz syndrome 1 (OMIM:609192, 7/30)
- COMP (cartilage oligomeric matrix protein): Pseudoachondroplasia (ORPHA:750, very rare)
- TGFB3 (transforming growth factor beta 3): Rienhoff syndrome (OMIM:615582, 1/43)

Identifier: HP:0010646
Parent terms: is a Abnormality of the cervical spine
